PARD3-AS1
Homo sapiens, Enrichr library lncHUB lncRNA Co-Expression

Set type: genes whose expression correlates most with the named gene across public RNA-seq samples
Resource: https://amp.pharm.mssm.edu/lnchub/

Genes (100):
- ZNHIT1 (zinc finger HIT-type containing 1)
- LRRC75B (leucine rich repeat containing 75B)
- SYCE1L (synaptonemal complex central element protein 1 like)
- ENKD1 (enkurin domain containing 1)
- GPX4 (glutathione peroxidase 4)
- POP5 (POP5 ribonuclease P/MRP subunit)
- DALRD3 (DALR anticodon binding domain containing 3)
- ECI1 (enoyl-CoA delta isomerase 1)
- PCSK4 (proprotein convertase subtilisin/kexin type 4)
- MICOS13 (mitochondrial contact site and cristae organizing system subunit 13)
- COQ9 (coenzyme Q9)
- PJVK (pejvakin)
- SLC25A11 (solute carrier family 25 member 11)
- EME2 (essential meiotic structure-specific endonuclease subunit 2)
- CIAO3 (cytosolic iron-sulfur assembly component 3)
- HEXD (hexosaminidase D)
- NDUFAF8 (NADH:ubiquinone oxidoreductase complex assembly factor 8)
- FASTK (Fas activated serine/threonine kinase)
- NDUFB10 (NADH:ubiquinone oxidoreductase subunit B10)
- NAA38 (N-alpha-acetyltransferase 38, NatC auxiliary subunit)
- AARSD1 (alanyl-tRNA synthetase domain containing 1)
- TMEM256 (transmembrane protein 256)
- VPS37D (VPS37D subunit of ESCRT-I)
- LYG1 (lysozyme g1)
- MYL5 (myosin light chain 5)
- DYNC2LI1 (dynein cytoplasmic 2 light intermediate chain 1)
- NT5C (5', 3'-nucleotidase, cytosolic)
- GNPTG (N-acetylglucosamine-1-phosphate transferase subunit gamma)
- MRPL28 (mitochondrial ribosomal protein L28)
- DOC2A (double C2 domain alpha)
- TRPT1 (tRNA phosphotransferase 1)
- TMEM42 (transmembrane protein 42)
- IFT27 (intraflagellar transport 27)
- MMP24OS (MMP24 opposite strand)
- PCED1A (PC-esterase domain containing 1A)
- MED11 (mediator complex subunit 11)
- CDK5RAP3 (CDK5 regulatory subunit associated protein 3)
- WDR13 (WD repeat domain 13)
- MYG1 (MYG1 exonuclease)
- COX4I1 (cytochrome c oxidase subunit 4I1)
- CATIP (ciliogenesis associated TTC17 interacting protein)
- METTL27 (methyltransferase like 27)
- SPMIP1 (sperm microtubule inner protein 1)
- ENDOV (endonuclease V)
- STUB1 (STIP1 homology and U-box containing protein 1)
- CCDC106 (coiled-coil domain containing 106)
- NME3 (NME/NM23 nucleoside diphosphate kinase 3)
- SPSB3 (splA/ryanodine receptor domain and SOCS box containing 3)
- FBXL9P (F-box and leucine rich repeat protein 9, pseudogene)
- ACADVL (acyl-CoA dehydrogenase very long chain)
- CEMP1 (cementum protein 1)
- C16orf86 (chromosome 16 open reading frame 86)
- SNRNP35 (small nuclear ribonucleoprotein U11/U12 subunit 35)
- TRAPPC1 (trafficking protein particle complex subunit 1)
- NEIL1 (nei like DNA glycosylase 1)
- MRPL27 (mitochondrial ribosomal protein L27)
- MSRB2 (methionine sulfoxide reductase B2)
- ATP5PD (ATP synthase peripheral stalk subunit d)
- CDK10 (cyclin dependent kinase 10)
- NIT2 (nitrilase family member 2)
- SAPCD1 (suppressor APC domain containing 1)
- VPS9D1 (VPS9 domain containing 1)
- HINT2 (histidine triad nucleotide binding protein 2)
- LAMTOR4 (late endosomal/lysosomal adaptor, MAPK and MTOR activator 4)
- CCDC142 (coiled-coil domain containing 142)
- MRPL53 (mitochondrial ribosomal protein L53)
- HEXIM2 (HEXIM P-TEFb complex subunit 2)
- BLOC1S1 (biogenesis of lysosomal organelles complex 1 subunit 1)
- INO80E (INO80 complex subunit E)
- ARL16 (ARF like GTPase 16)
- CCDC198 (coiled-coil domain containing 198)
- PDF (peptide deformylase, mitochondrial)
- ATP5F1D (ATP synthase F1 subunit delta)
- HCFC1R1 (host cell factor C1 regulator 1)
- PHPT1 (phosphohistidine phosphatase 1)
- KCP (kielin cysteine rich BMP regulator)
- ZNF688 (zinc finger protein 688)
- PEX39 (peroxisomal biogenesis factor 39)
- CDPF1 (cysteine rich DPF motif domain containing 1)
- RFNG (RFNG O-fucosylpeptide 3-beta-N-acetylglucosaminyltransferase)
- CCS (copper chaperone for superoxide dismutase)
- SH2B1 (SH2B adaptor protein 1)
- RSPH14 (radial spoke head 14 homolog)
- NDUFB1 (NADH:ubiquinone oxidoreductase subunit B1)
- FMC1 (formation of mitochondrial complex V assembly factor 1)
- BRICD5 (BRICHOS domain containing 5)
- SCRN2 (secernin 2)
- SPAG7 (sperm associated antigen 7)
- JMJD8 (jumonji domain containing 8)
- TMEM219 (transmembrane protein 219)
- IFT43 (intraflagellar transport 43)
- ARL6IP4 (ARF like GTPase 6 interacting protein 4)
- OXLD1 (oxidoreductase like domain containing 1)
- INO80B-WBP1 (INO80B-WBP1 readthrough (NMD candidate))
- HSD11B1L (hydroxysteroid 11-beta dehydrogenase 1 like)
- TSR3 (TSR3 ribosome maturation factor)
- GADD45GIP1 (GADD45G interacting protein 1)
- ANKS3 (ankyrin repeat and sterile alpha motif domain containing 3)
- GGTLC2 (gamma-glutamyltransferase light chain 2)
- LIAT1 (ligand of ATE1)
